Gene list: activation of protein kinase A activity (GO:0034199)
Species: Danio rerio
Database: FishEnrichr library GO Biological Process GeneRIF Predicted zscore
Set type: genes predicted for the term from their co-expression with genes already linked to it

Genes (112):
- abcc6a (ATP binding cassette subfamily C member 6a)
- actl6a (actin like 6A)
- akap12b (A-kinase anchoring protein 12b)
- alcamb (activated leukocyte cell adhesion molecule b)
- amotl2a (angiomotin like 2a)
- apela (apelin receptor early endogenous ligand)
- arf1 (ARF GTPase 1)
- arf5 (ADP-ribosylation factor 5)
- asb11 (ankyrin repeat and SOCS box containing 11)
- bmp2b (bone morphogenetic protein 2b)
- bmp3 (bone morphogenetic protein 3)
- brd2a (bromodomain containing 2a)
- carm1 (coactivator associated arginine methyltransferase 1)
- ccnd1 (cyclin D1)
- ccne1 (cyclin E1)
- cdc25b (cell division cycle 25B)
- cdk9 (cyclin dependent kinase 9)
- cdt1 (chromatin licensing and DNA replication factor 1)
- cenpw (centromere protein W)
- col9a1b (collagen, type IX, alpha 1b)
- crabp2a (cellular retinoic acid binding protein 2, a)
- csad (cysteine sulfinic acid decarboxylase)
- ctcf (CCCTC-binding factor (zinc finger protein))
- cyp26a1 (cytochrome P450 family 26 subfamily A member 1)
- ddx27 (DEAD-box helicase 27)
- ddx39ab (DExD-box helicase 39Ab)
- dkc1 (dyskerin pseudouridine synthase 1)
- dvl2 (dishevelled segment polarity protein 2)
- egf (epidermal growth factor)
- eif4ebp3l (eukaryotic translation initiation factor 4E binding protein 3, like)
- elavl1a (ELAV like RNA binding protein 1a)
- entpd5a (ectonucleoside triphosphate diphosphohydrolase 5a)
- esco2 (establishment of sister chromatid cohesion N-acetyltransferase 2)
- etv4 (ETS variant transcription factor 4)
- etv5b (ETS variant transcription factor 5b)
- ezh2 (enhancer of zeste 2 polycomb repressive complex 2 subunit)
- fbl (fibrillarin rRNA 2'-O-methyltransferase)
- foxa3 (forkhead box A3)
- foxh1 (forkhead box H1)
- foxi1 (forkhead box i1)
- fzd7a (frizzled class receptor 7a)
- fzd8a (frizzled class receptor 8a)
- gdf3 (growth differentiation factor 3)
- gpc4 (glypican 4)
- gspt1l (G1 to S phase transition 1, like)
- hcfc1a (host cell factor C1a)
- hdac1 (histone deacetylase 1)
- her7 (hairy and enhancer of split related-7)
- id1 (inhibitor of DNA binding 1, HLH protein)
- igfbp3 (insulin like growth factor binding protein 3)
- ihhb (Indian hedgehog signaling molecule b)
- kri1 (KRI1 homolog)
- lamb1a (laminin subunit beta 1a)
- lbr (lamin B receptor)
- leo1 (LEO1 component of Paf1/RNA polymerase II complex)
- mapk14a (mitogen-activated protein kinase 14a)
- metap2b (methionyl aminopeptidase 2b)
- mych (myelocytomatosis oncogene homolog)
- ncaph (non-SMC condensin I complex, subunit H)
- nipblb (NIPBL cohesin loading factor b)
- nolc1 (nucleolar and coiled-body phosphoprotein 1)
- nucleolin (nucleolin multifunctional protein)
- nusap1 (nucleolar and spindle associated protein 1)
- paics (phosphoribosylaminoimidazole carboxylase, phosphoribosylaminoimidazole succinocarboxamide synthetase)
- panx1a (pannexin 1a)
- pcna (proliferating cell nuclear antigen)
- pes1 (pescadillo ribosomal biogenesis factor 1)
- pip5k1aa (phosphatidylinositol-4-phosphate 5-kinase, type I, alpha, a)
- plrg1 (pleiotropic regulator 1)
- pou5f3 (POU domain, class 5, transcription factor 3)
- prim1 (DNA primase subunit 1)
- prps1a (phosphoribosyl pyrophosphate synthetase 1A)
- ptbp1a (polypyrimidine tract binding protein 1a)
- rac1a (Rac family small GTPase 1a)
- rap1aa (RAP1A, member of RAS oncogene family a)
- rarab (retinoic acid receptor, alpha b)
- rasl11b (RAS-like, family 11, member B)
- ror2 (receptor tyrosine kinase-like orphan receptor 2)
- ruvbl1 (RuvB-like AAA ATPase 1)
- ruvbl2 (RuvB-like AAA ATPase 2)
- sae1 (SUMO1 activating enzyme subunit 1)
- sall4 (spalt-like transcription factor 4)
- sec13 (SEC13 homolog, nuclear pore and COPII coat complex component)
- selenoh (selenoprotein H)
- sema3d (sema domain, immunoglobulin domain (Ig), short basic domain, secreted, (semaphorin) 3D)
- sfrp1a (secreted frizzled-related protein 1a)
- shha (sonic hedgehog signaling molecule a)
- shhb (sonic hedgehog signaling molecule b)
- slc16a1b (solute carrier family 16 member 1b)
- slc43a1a (solute carrier family 43 member 1a)
- smad5 (SMAD family member 5)
- smarca4a (SWI/SNF related BAF chromatin remodeling complex subunit ATPase 4a)
- smo (smoothened, frizzled class receptor)
- snai1a (snail family zinc finger 1a)
- snu13b (SNU13 homolog, small nuclear ribonucleoprotein b (U4/U6.U5))
- snw1 (SNW domain containing 1)
- sox19a (SRY-box transcription factor 19a)
- sox3 (SRY-box transcription factor 3)
- sp5l (Sp5 transcription factor-like)
- sparc (secreted protein, acidic, cysteine-rich (osteonectin))
- ssrp1a (structure specific recognition protein 1a)
- stm (starmaker)
- tbx16 (T-box transcription factor 16)
- tbxta (T-box transcription factor Ta)
- tdgf1 (teratocarcinoma-derived growth factor 1)
- tor1 (torsin family 1)
- ttk (ttk protein kinase)
- utp25 (UTP25 small subunit processor component)
- vgll4l (vestigial like 4 like)
- vox (ventral homeobox)
- vrtn (vertebrae development associated)
- ybx1 (Y box binding protein 1)
